Organism: Homo sapiens
Source: ChEA3 tissue library, ovary
Content: genes co-expressed with the factor in samples of this tissue

Co-expressed genes (300):
PPP6R1, CAPN15, TPRN, RP11-345J4.3, DLGAP4, LMAN1L, LPAR5, FAM186B, POLR2J4, IGSF21, DUX4L34, ABCD1P4, NEU2, AC079781.8, RP11-349A22.2, DNM1P30, OR5L1, RP11-475I24.7, IPPKP1, RP11-261C10.7, SPMIP9, RABEPKP1, RP11-497J7.2, RP1-20N18.4, GS1-388B5.4,
OR11Q1P, RP11-96L14.8, RBPMS2P1, MTCYBP11, RP11-545A16.3, OR4K3, PES1P1, TMEM74B, OR8A2P, RP11-640N20.6, RP11-528A10.1, FAM234A, RP11-440I14.4, RPS4XP4, TRIM56, AC017104.4, PSMC1P6, KCNK16, RP11-74E24.2, ABC7-481722F1.1, OPN1MW, CHRNA3, RP11-12M9.3, ASS1P4, MTCO1P54,
ARL2BPP3, KRT19P3, PPP1R26P4, MAP3K11, ANKRD54P1, ACP7, EIF4BP8, RP4-614C10.5, UBE2QL1, OR6N1, ARHGAP36, RP11-30M20.1, RP11-529H20.3, RP11-1166P10.6, FCER2, MAPK8IP2, SLC25A1P3, AC125238.3, RP11-347C12.3, YBX1P4, TSPY5P, CACNG2, RCC2P5, PPARGC1B, BNIP3P20,
LRIT2, RP4-791K14.2, RP11-356O24.1, RP11-298C3.2, CTRB2, AC004899.3, FAM222A, FKBP4P7, TPT1P12, CEACAMP11, ERICH4, GRIN1, H2BC16P, LTO1, HSFX2, TSGA10IP, METRNL, MAPK14, DAGLA, RPL26P19, RP11-434I12.5, INKA2, RPL19P20, RP11-109P14.2, RP11-164C12.1,
TUBBP6, CTD-2550O8.7, AC020983.5, ARID5A, PABPC1P13, NLK, RP11-292B8.2, RP5-988G15.1, IGKV1D-12, MICOS10-NBL1, IL40, RP11-402P6.9, HSDL1, CDH26, ST8SIA3, NACA2, RP11-167N4.5, PPFIBP2, BRINP1, FTLP10, AC068491.3, ZBTB4, PSAT1P4, C5AR2, UNGP3,
MRPL9P1, KLK2, HSPB9, PLN, RP11-820K3.2, ADH5P3, AC000077.2, RP11-552J9.14, DOCK8-AS1, GS1-590J6.2, RPGR, ZKSCAN7, OR1F12P, NARS1P2, RNF113B, NOTO, TRADD, AC090283.3, PKD2, AP1B1, PRAMENP, SLC25A44, EIF4A2P5, AMZ2P1, TCIRG1,
AC136289.1, LARP1BP2, CH17-125A10.1, RP11-638L3.4, RP11-542C16.2, RBM8B, CD300LG, PCGF6, HAND2, HEXIM1, HRH2, RPL7P22, OR4A21P, TRGV9, AGAP13P, TMBIM7P, CH17-60O17.7, FAM24A, ST3GAL1P1, TNR, AC064836.3, PRSS40A, HOXC4, PROKR1, OR8B3,
AC002985.3, CTB-60B18.23, IQCE, RP11-76E16.2, RAB15, PRR9, A4GALT, NANOGP7, FBXO46, E2F1, SHH, CNPY4, DNAAF6, CAMK2B, TAAR8, PLA2G7, RP11-10D7.5, TRIM26, CALHM2, MTND3P2, RAD54L2, SCAP, RNASE10, SIAE, RP11-390K5.1,
OGFOD3, ENDOV, FAM163A, BRD7P6, SLC7A5P1, RP11-56P9.8, RP11-434D2.9, CENPB, CDCP2, ZFPM1, NMUR1, RP11-402L1.12, RAB5B, RP3-382I10.3, PHLDB3, CCL15, TMIE, IQSEC3, HEYL, APLN, AUH, RPL5P1, FOXA1, SOST, ALG1L2,
RP11-86K22.1, INSRR, RP11-214N16.2, IGKV2OR22-4, RP11-128B16.5, NACC1, RP3-359N14.1, OR9G9, CLEC11A, TMEM191B, REG4, SART1, FEZ1, CCDC142, RP11-644F5.15, OR4F16, OR4F29, ZBTB47, MINK1, CCDC188, MGC2752, CHD3, CRX, IGSF1, XRCC3,
RNFT2, LYPLA2P2, BCAT2, LHX5, ZSWIM7, CCNB3P1, TBC1D22A, GARIN5A, TRIM61, MDGA1, ALOXE3, DDX3P3, FZR1, RP11-798K23.3, RP11-81A22.5, FMN1, ELAVL3, RPH3A, CTD-2542C24.2, TIGD3, BLACE, CEACAM19, ABC7-42418200C9.1, FOXD4L6, EBPL,
RP11-56P9.10, BEND3P3, ETV7, KRT18P16, EPHA6, CACTIN, SYBU, C22orf15, PRUNE1P1, HOXC6, ABC13-47488600E17.1, PLA2G12AP1, MBD1, RP11-475I24.9, SALL4P2, NME3, PARVG, ZNF677, HNRNPA1P62, CTA-351J1.1, ZNF385A, SIPA1, FRMD3, COMMD5, ARHGAP27

Transcription factor: ZGPAT (zinc finger CCCH-type and G-patch domain containing)
